Gene set: dorsal root ganglion development
Species: Danio rerio
Database: FishEnrichr library Phenotype GeneRIF Predicted zscore
Set type: genes predicted for the term from their co-expression with genes already linked to it

Genes (93):
vgll4b rpl5a jag1b spint1a grhl1 cxcl8a ppp2r3a ptch2 cdon mmp15b kank2 erbb2 col18a1a dlx3b col4a5 myo1b sfrp2 il6st vclb dusp6 ptgs2a kdr atr kdrl itgb3a
wnt5b ahr2 wnt9b cdh5 furina tgfb3 erbb3b fbn3 gli2a piezo1 lrp5 wwtr1 myo5b ephb4b hmcn2 cd2ap net1 s1pr2 cxcl11.1 frem1b cldnb creb3l2 sox5 tfap2c akt2
mmp14b gna12a itga6b tie1 kremen1 itga8 macf1a notch2 col1a1b cav1 trpv4 lama5 gadd45aa fgfr2 ntn2 mmp11a mmp2 pmaip1 sox9a mmp14a myo18aa myo1cb sox9b tp63 pkp2
cavin1b plxnb2a.1 klf6a myh9a myo18ab slc20a1b itgav lum col12a1b aqp3a pdgfrb itgb1a prdm1a notch1b prdm5 gfpt1 jupa col4a6
